ZNF439 (zinc finger protein 439)
Homo sapiens, ChEA3 tissue library, heart

Content: genes co-expressed with the factor in samples of this tissue

Co-expressed genes (300):
TRIQK THADA SANBR CCDC125 SDCCAG8 NAV3 ZNF440 RP11-484L7.2 GALK2 PRKD3 ST7L SGK3 INIP ZNF253 TYW5 ATP10B ADH4 RPS6KA5 RP11-386I23.1 TSPAN19 NTRK3 MTBP ZNF585A ANKRD36B MROH8
ZNF677 ZNF566 GALR1 AP1G1 NIBAN3 DYNC2LI1 C12orf76 NEIL3 GSG1 RP11-526A4.1 DCAF16 SEC14L6 SDR42E1 HERPUD2 RIMKLBP2 CASP8 PLEKHD1 ZNF419 ACBD7 FAM111A EYS TAF8 AP003068.18 MAP1LC3C NOS2P3
SLC27A5 SGO2 POLN SLC35E3 CLLU1 PRDM7 ANKRD36BP2 CFAP74 ACTG1P9 RP11-402K9.1 DCDC1 LAX1 ZCWPW2 ANKMY1 SLC51A TULP2 SWSAP1 GSDMA USP33 TEX101 SLC7A14 GCNT3 ARSK CNBD2 SPATA31C1
SPATA21 CCL28 ACER3 ETF1P2 CATSPERG SULT1C4 SLC9A4 IFT20 AK7 FAM161A KB-1980E6.2 RP11-820K3.3 UGT1A10 MPZL3 MZB1 AP1S3 RP3-499B10.3 AC083899.1 PNPLA1 TTPA FAM9B SCML4 RP11-270M14.1 TP53AIP1 SLC38A11
DISP1 RPL21P135 TDRD12 GCM1 RPAP2 ZNF556 C4orf36 TNFRSF9 ELAPOR1 UPP2 RP13-130D24.1 PSG6 RP11-334E6.2 ABCC2 AC008686.1 RP11-1016B18.1 RAET1K KCNAB3 ARHGAP42P4 KRT18P59 CHIAP2 PDILT RP11-331G2.6 KCNV2 USP9YP3
GFRAL EVPL CPB2 RP11-160H12.3 HMGB1P8 PATE1 RP11-98P2.1 SLC25A38P1 CKAP2P1 PPP1R26P2 GAPDHP20 AGGF1P3 AC007551.2 RAET1E SHC1P2 FRMPD2B DDX6P2 ADARB1 UBASH3A KRTAP5-5 RP11-28O3.1 AC009518.2 ZNF33CP RP11-294C11.8 RP11-15H7.2
OR14C36 ZNF100 OR7D1P DUX4L19 RP11-72M10.8 SIGLEC21P OR11H6 OPN1MW SLC26A8 KRT76 CIROZ MS4A4E RPSAP5 PKMP5 RPS11P6 TNRC18P3 NEK2 CAMK1G RPSAP69 CNTN1 FRMPD1 MUC13 OTOA HSP90AA2P P2RX3
OTOG SLC6A11 ZNF765 RP11-52B19.10 MAP3K15 TGFA CD70 PCDHA9 KRT8P11 TSSK1A FAM90A24 CACNA1B MDS2 STAR FCGR3B MUC20P1 SPC25 GNG3 RNF212 POC1B CEP41 KLK10 PSTPIP1 FBXO24 KLF2P4
ACAP2 SMCR8 IKBKE IL1R2 FUT3 TMEM68 RNASE10 SLC16A2 DEF6 ABC7-42404400C24.1 INPP5F LRTOMT RGS8 KCNC2 COQ7 NFKBIB CLCN2 MANSC1 RP11-80H18.3 PLEKHH2 TREM1 CXCL16 MAGIX TCFL5 FNTA
CFAP46 CEP76 CTD-3105H18.18 VRK2 CD101 MMP8 IL7R MRI1 GOLGA2P5 TAOK2 RP11-212P7.1 KCNJ10 LY75-CD302 EEF1A1P4 MPPED1 BMP8B B3GALT1 GPN2 DUSP19 ZBTB40 PRELID3A TRIM66 ZNF724 ZNF544 AMDHD1
STAP2 RP11-345J4.3 TMEM191C APOBEC3G PSD4 TENM1 USP54 TRPV4 RP11-586D19.1 PPP6C ZNF114 GIMAP2 BRPF1 ARHGAP8 CACNA1A EMC4 ZFR2 REXO1L1P PLD6 ZFP64 GPR183 ZNF486 KRT15 SLIRP NAAA
C16orf95 C1orf216 KDM1B CDH15 SIPA1L3 PLEKHA2 MYO7A ASB7 C16orf89 NME6 DDX25 RAP1GAP GADL1 PSMD12 HLA-DQB1 HDDC3 TMEM138 SLC36A4 CC2D1A TRPV1 DLGAP1 CINP RP11-451G4.2 PTGES3L EPHA5
